Organism: Schizosaccharomyces pombe
Source: PomBase single-locus phenotype annotations

Genes whose perturbation gives this phenotype (3):
- fml1 (ATP-dependent 3' to 5' DNA helicase): fml1delta (deletion, cell growth assay) PMID:28977643
- mhf1 (protein mhf1): mhf1-L78R (amino_acid_mutation, Not assayed or wild type, cell growth assay) PMID:28977643; mhf1delta (deletion, cell growth assay) PMID:28977643
- mhf2 (FANCM-MHF complex subunit Mhf2): mhf2delta (deletion, cell growth assay) PMID:28977643

Phenotype: increased mitotic recombination with crossover formation at centromere
A cellular process phenotype in which the occurrence of crossover formation as part of mitotic recombination is increased in centromeric regions.
Identifier: FYPO:0006280
Parent terms: is a abnormal mitotic recombination
